Set: PMC2895421__F2
Species: Homo sapiens
Database: Harmonizome dataset PFOCR Pathway Figure Associations 2023
Description: Convergent signaling pathways where inflammation and metabolic signaling intersect along the CHIEF pathway (Pathway Figure Optical Character Recognition, )
Study: PMC2895421
Link: https://pfocr.wikipathways.org/figures/PMC2895421__F2.html
Set type: pathway

Genes (14):
IRS1, TSC2, IRS2, SOCS1, PIK3CA, MTOR, SOCS2, TNF, IKBKB, IL4, TSC1, PTEN, IL6, AKT1
